nucleoside monophosphate kinase activity
Drosophila melanogaster, Gene Ontology annotations

Catalysis of the reaction: a ribonucleoside 5'-phosphate + ATP = a ribonucleoside 5'-diphosphate + ADP.

Identifier: GO:0050145
Synonyms: nucleoside-phosphate kinase activity
Parent terms: is a phosphotransferase activity, phosphate group as acceptor; is a nucleobase-containing compound kinase activity
Child terms with annotated genes: AMP kinase activity (6); GMP kinase activity (3); UMP kinase activity (2); CMP kinase activity (1)
Aspect: molecular function
Evidence codes: IEA electronic annotation

Genes annotated directly (3):
- Ak2 (Adenylate kinase 2): enables, IEA
- Ak3 (Adenylate kinase 3): enables, IEA
- Cmpk (Cytidine/uridine monophosphate kinase 1): enables, IEA

Further genes annotated to more specific terms (7):
Ak1, Ak6, CG11811, CG15543, CG9541, dlg1, sdt
